Set: abnormal lacrimal gland morphology
Species: Mus musculus (genes given as human orthologs)
Database: Harmonizome dataset MPO Gene-Phenotype Associations
Description: any structural anomaly of the glands that secrete tears (Mammalian Phenotype Ontology, MP_0001346)
Link: http://www.informatics.jax.org/searches/Phat.cgi?id=MP:0001346
Set type: phenotype
Association: gene-phenotype associations from phenotyping studies of knockout mice
Measurement: association by various assays depending on phenotype

Genes (16):
- PRLR (prolactin receptor)
- FIGN (fidgetin, microtubule severing factor)
- SIX1 (SIX homeobox 1)
- OTX1 (orthodenticle homeobox 1)
- VSX2 (visual system homeobox 2)
- ID3 (inhibitor of DNA binding 3)
- PITX3 (paired like homeodomain 3)
- PAX6 (paired box 6)
- NDST1 (N-deacetylase and N-sulfotransferase 1)
- FOXC1 (forkhead box C1)
- E2F1 (E2F transcription factor 1)
- CCR7 (C-C motif chemokine receptor 7)
- CFTR (CF transmembrane conductance regulator)
- NCDN (neurochondrin)
- TP63 (tumor protein p63)
- FGFR2 (fibroblast growth factor receptor 2)
